Disease: Charcot-Marie-Tooth disease type 1C
Species: Xenopus laevis
Database: Alliance of Genome Resources disease annotations
Description: A Charcot-Marie-Tooth disease type 1 that has material basis in heterozygous mutation in the LITAF gene on chromosome 16p13.
Identifier: DOID:0110151
Synonyms: Charcot-Marie-Tooth disease, demyelinating, type 1C; CHARCOT-MARIE-TOOTH DISEASE, TYPE IC; Charcot-Marie-Tooth neuropathy, type 1C; CMT1C; CMT, slow nerve conduction type C; hereditary motor and sensory neuropathy type 1C
Parent terms: is a Charcot-Marie-Tooth disease type 1; is a autosomal dominant disease
Evidence codes: IEA electronic annotation

Associated genes (2):
- litaf.L (lipopolysaccharide-induced TNF factor L homeolog): implicated via orthology, IEA based on LITAF (Hsa)
- litaf.S (lipopolysaccharide-induced TNF factor S homeolog): implicated via orthology, IEA based on LITAF (Hsa)
